coated vesicle membrane
Homo sapiens, Harmonizome dataset GO Cellular Component Annotations 2023

The lipid bilayer surrounding a coated vesicle. (Gene Ontology, GO_0030662)

Link: http://amigo.geneontology.org/amigo/term/GO:0030662
Set type: cellular component
Association: gene-cellular component associations from curated gene annotations
Measurement: association by literature curation

Genes (56):
AP1G1, AREG, B2M, CD59, CD74, CNIH1, CNIH3, CNIH4, DENND1A, FOLR1, GNAO1, GOSR2, GRIA1, HFE, HLA-A, HLA-B, HLA-C, HLA-DPA1, HLA-DQA1, HLA-DQA2, HLA-DQB2, HLA-DRA, HLA-DRB1, HLA-DRB3, HLA-DRB4,
HLA-DRB5, HLA-E, HLA-F, HLA-G, KDELR1, KDELR2, KDELR3, LMAN1, MCFD2, SAR1B, SEC13, SEC16A, SEC16B, SEC22B, SEC23A, SEC24A, SEC24B, SEC24C, SEC24D, SEC31A, SEC31B, SLC30A5, STX5, TEPSIN, TGFA,
TMED10, TMED2, USO1, VMA12, VTI1A, VTI1B
